# spermatogenic failure 45

Organism: Homo sapiens
Source: Rat Genome Database disease ontology annotations
Evidence codes: IAGP association of genotype and phenotype

A spermatogenic failure characterized by male infertility due to severe teratozoospermia with multiple morphologic abnormalities of the flagella and disruption of the axonemal complex and mitochondrial sheath that has material basis in homozygous or compound heterozygous mutation in the DNAH2 gene on chromosome 17p13.1.

Genes annotated directly (1):
- DNAH2 (dynein axonemal heavy chain 2): IAGP from ClinVar; IAGP from OMIM; IAGP from ClinVar PMID:24033266; 2 more

Identifier: DOID:0112163
Synonyms: DNAH2-RELATED CONDITION; SPGF45
Parent terms: is a autosomal recessive disease; is a spermatogenic failure
